Organism: Homo sapiens
Source: Enrichr library GO Biological Process 2026
Set type: genes annotated to a Gene Ontology biological process
Resource: http://www.geneontology.org/

Genes (38):
- VEGFA (vascular endothelial growth factor A)
- IQCF1 (IQ motif containing F1)
- ANKRD31 (ankyrin repeat domain 31)
- PLA2G10 (phospholipase A2 group X)
- TACR2 (tachykinin receptor 2)
- BNC1 (basonuclin zinc finger protein 1)
- PRDM9 (PR/SET domain 9)
- CCDC87 (coiled-coil domain containing 87)
- FAM170B (family with sequence similarity 170 member B)
- ZP4 (zona pellucida glycoprotein 4)
- CACNA1H (calcium voltage-gated channel subunit alpha1 H)
- ACVR1B (activin A receptor type 1B)
- INHBB (inhibin subunit beta B)
- LHFPL2 (LHFPL tetraspan subfamily member 2)
- TAC1 (tachykinin precursor 1)
- IRGC (immunity related GTPase cinema)
- ZP3 (zona pellucida glycoprotein 3)
- AGO2 (argonaute RISC catalytic component 2)
- INHBA (inhibin subunit beta A)
- TACR1 (tachykinin receptor 1)
- TAC3 (tachykinin precursor 3)
- APELA (apelin receptor early endogenous ligand)
- TACR3 (tachykinin receptor 3)
- ADAM7 (ADAM metallopeptidase domain 7)
- CFAP69 (cilia and flagella associated protein 69)
- PRSS37 (serine protease 37)
- SMURF2 (SMAD specific E3 ubiquitin protein ligase 2)
- RNASE10 (ribonuclease A family member 10 (inactive))
- SYDE1 (synapse defective Rho GTPase activating protein 1)
- PLCB1 (phospholipase C beta 1)
- PGAM4 (phosphoglycerate mutase family member 4)
- CIB1 (calcium and integrin binding 1)
- GLRA1 (glycine receptor alpha 1)
- C1QBP (complement C1q binding protein)
- HYAL3 (hyaluronidase 3)
- TAC4 (tachykinin precursor 4)
- TMPRSS12 (transmembrane serine protease 12)
- SIRT2 (sirtuin 2)

Gene list: Positive Regulation of Reproductive Process (GO:2000243)
